# RNA polymerase II preinitiation complex assembly

Organism: Gallus gallus
Source: Gene Ontology annotations
Aspect: biological process
Evidence codes: IBA biological aspect of ancestor; IEA electronic annotation

The formation of a large multiprotein-DNA complex that self-assembles on gene promoter through the sequential recruitment of the general initiation factors that compose the preinitiation complex (PIC) (which may include TFIIA, TFIIB, TFIID, TFIIE, TFIIF, and TFIIH complexes). The PIC engages RNA polymerase II on its DNA template strand and sparks polymerization of the first few RNA nucleotides of the nascent transcript, of which 8 are base-paired with the DNA template within a DNA bubble. PIC assembly may result in a pause step, which marks the end of the PIC assembly and may be followed by promoter clearance (exact synonym: promoter escape). For RNA polymerase II PIC assembly is preceded by the formation of a nucleosome-free region that allows the transcription machinery to access the promoter DNA.

Genes annotated directly (5):
- DR1 (down-regulator of transcription 1): involved in, IBA
- TAF9 (TATA-box binding protein associated factor 9): involved in, IBA; IEA
- TAF11 (TATA-box binding protein associated factor 11): involved in, IEA; IBA
- TAF7 (TATA-box binding protein associated factor 7): involved in, IBA; IEA
- TAF1 (TATA-box binding protein associated factor 1): involved in, IBA

Genes annotated directly: involved in, IEA (8):
TAF4, TAF8, TAF2, TAF10, ESR1, TBP, TAF3, GTF2E1

Identifier: GO:0051123
Synonyms: RNA polymerase II transcription PIC biosynthesis; RNA polymerase II transcription PIC formation; RNA polymerase II transcriptional preinitiation complex assembly; RNA polymerase II transcriptional preinitiation complex formation
Parent terms: is a transcription preinitiation complex assembly; part of transcription initiation at RNA polymerase II promoter
